Organism: Mus musculus (genes given as human orthologs)
Source: Harmonizome dataset MPO Gene-Phenotype Associations
Set type: phenotype
Association: gene-phenotype associations from phenotyping studies of knockout mice
Measurement: association by various assays depending on phenotype

Genes (17):
- CCKBR (cholecystokinin B receptor)
- CHUK (component of inhibitor of nuclear factor kappa B kinase complex)
- DHRS7B (dehydrogenase/reductase 7B)
- ERCC5 (ERCC excision repair 5, endonuclease)
- FGF10 (fibroblast growth factor 10)
- FGFR2 (fibroblast growth factor receptor 2)
- HES1 (hes family bHLH transcription factor 1)
- KEAP1 (kelch like ECH associated protein 1)
- LAMA3 (laminin subunit alpha 3)
- NEUROG3 (neurogenin 3)
- NFKB2 (nuclear factor kappa B subunit 2)
- PBX1 (PBX homeobox 1)
- RDH10 (retinol dehydrogenase 10)
- SHH (sonic hedgehog signaling molecule)
- SOX11 (SRY-box transcription factor 11)
- TES (testin LIM domain protein)
- TNS3 (tensin 3)

Gene set: small stomach
reduced size of the stomach (Mammalian Phenotype Ontology, MP_0002691)
Link: http://www.informatics.jax.org/searches/Phat.cgi?id=MP:0002691
